Phenotype: inviable after spore germination, single cell division, small cell
Species: Schizosaccharomyces pombe
Database: PomBase single-locus phenotype annotations
Description: A phenotype in which a spore germinates to produce a cell that undergoes a single round of cell division to produce daughter cells that are smaller than normal, which then die.
Identifier: FYPO:0004493
Synonyms: inviable after spore germination, single cell division, decreased cell size; inviable after spore germination, single cell division, reduced cell size; inviable following spore germination, single cell division, small cell; inviable germinated spore, single cell division, small cell; lethal after spore germination, single cell division, small cell
Parent terms: is a small vegetative cell; is a inviable vegetative cell with abnormal cell morphology; is a inviable after spore germination, single cell division

Genes whose perturbation gives this phenotype (1):
- pol1 (DNA-directed DNA polymerase alpha catalytic subunit POL1): pol1::ura4+ (disruption, Null, microscopy) PMID:8367300
